Organism: Homo sapiens
Source: Human Phenotype Ontology gene annotations

Genes with this phenotype in their diseases (2):
- TINF2 (TERF1 interacting nuclear factor 2): Revesz syndrome (ORPHA:3088, very frequent)
- COL4A2 (collagen type IV alpha 2 chain): autosomal recessive brain small vessel disease 2B (OMIM:621414, 1/1)

Further genes annotated to more specific terms (157):
SMARCB1, COL11A1, DAG1, SLC2A1, ACD, ERCC1, CASR, GNAS, NHP2, RBBP8, PDGFRB, NRAS, IFNG, NAA60, WRAP53, MT-TL1, CTNS, FGFR1, LRRC7, ERCC2, MYMK, SUFU, ACP5, PEX6, ABCC6,
KATNB1, NDE1, OCLN, DKC1, BRAF, FAM111A, MGP, MT-CO3, RNASEH2A, CYP2U1, KRIT1, OPA1, ZSWIM6, HLA-DQB1, PTCH2, MT-TW, COL2A1, GJA1, TCIRG1, TYMS, PSMG2, SLC26A2, MT-TQ, RNASEH2B, TSC2,
SLC20A2, ADAR, KL, RELN, SLC46A1, ERCC4, POT1, SAMHD1, NPM1, MT-ND4, PTH, PSMB9, PTCH1, JAM2, TERT, ZNFX1, CCM2, CPT2, MT-ND5, CTSC, GNA11, KARS1, CA2, RRP12, MYMX,
PPFIBP1, VPS33A, RNU7-1, TREX1, EXOSC2, GINS3, NOP10, RNASET2, ERCC8, SLC12A3, ACVR1, MT-TF, SLC25A46, USP18, SNORD118, PDGFB, CLCNKB, MT-ND1, PSMB8, FAM20C, USB1, TERC, KRAS, QDPR, MYORG,
TREM2, IFIH1, ERCC6, TSC1, MT-TS1, APP, COLGALT1, ISG15, SNRPB, CTC1, PEX1, AMER1, PAH, NSMCE3, IRF8, MT-ND6, CSF1R, LSM11, ATP7A, ODC1, CMPK2, AP1S2, GNAQ, FARSB, TNFRSF11A,
PDCD10, ERCC3, SLC4A4, DDR2, SLC19A1, SC5D, RTEL1, ECM1, WWOX, STAT2, SUCLA2, HLA-DQA1, SLC29A3, MT-CO1, GATA3, MYO5A, XPR1, TYROBP, ESAM, PPIB, MT-CO2, MT-TH, ERCC5, PARN, MT-TS2,
ENPP1, DENND5A, DNM1L, CTNNB1, ZBTB20, RNASEH2C, HRAS

Phenotype: Intracranial calcification
Intracranial calcifications refer to calcifications within the brain parenchyma or vasculature. The five major components of the brain comprise the cerebrum, cerebellum, brain stem, pituitary gland, and hypothalamus.
Identifier: HP:0430048
Synonyms: Intracranial calcifications
Parent terms: is a Ectopic calcification
Child terms with annotated genes: Cerebral calcification (158); Choroid plexus calcification (2); Meningeal calcification (1)
